translation termination factor activity
Xenopus tropicalis, Gene Ontology annotations

Functions in the termination of translation.

Identifier: GO:0008079
Parent terms: is a translation factor activity
Child terms with annotated genes: translation release factor activity (6)
Aspect: molecular function
Evidence codes: ISS sequence or structural similarity

Genes annotated directly (1):
- etf1 (eukaryotic translation termination factor 1): enables, ISS

Further genes annotated to more specific terms (5):
gspt1, mrpl58, mtrf1, mtrf1l, mtrfr
